Organism: Homo sapiens
Source: Orphanet rare diseases and associated genes

Associated genes (1):
- COL2A1 (collagen type II alpha 1 chain): disease-causing germline mutation(s), PMID:17394019 PMID:18512791

Disease: Legg-Calvé-Perthes disease
A rare osteochondrosis characterized by uni- or bilateral avascular necrosis (AVN) of the femoral head in children.
Identifier: ORPHA:2380
Parent terms: is a Type 2 collagen-related bone disorder; is a Osteochondrosis
